# critical cell size at START (G1 cell-size checkpoint): increased

Organism: Saccharomyces cerevisiae S288C
Source: Saccharomyces Genome Database phenotype annotations

The cell volume (or size) which must be attained before cells can pass through START, a checkpoint which operates in G1, and commit to a full round of cell division.

Genes whose perturbation gives this phenotype (18):
- CHO2 (phosphatidylethanolamine N-methyltransferase): null, classical genetics, minimal, null mutant has a larger critical cell size before initiating a bud in synchronous, elutriated cultu PMID:36627750
- ADK1 (adenylate kinase ADK1): null, classical genetics, critical cell size enlarged by 60-70% compared to wt; birth size is also increased PMID:28357252
- SHM2 (glycine hydroxymethyltransferase SHM2): null, homozygous diploid, null mutant grows larger before initiating a bud in synchronous, elutriated culture, indicative of a PMID:36627750
- CTR9 (Ctr9p): null, homozygous diploid, critical cell size of mothers and virgin daughters is increased; birth size of virgin daughters is a PMID:23234503
- BCK2 (Bck2p): null, classical genetics, cell volume larger than wild type PMID:7891677; null, classical genetics, large critical cell size and birth size with minimal effect on the duration of the G1 phase for newb PMID:28357252
- ARC1 (Arc1p): null, classical genetics, synchronized by elutriation, critical cell size at which 50% of the cells are budded is increased, consistent with delayed START PMID:37792491
- SRL3 (DNA-binding protein SRL3): activation, classical genetics, increase in cell volume at budding PMID:24374311; overexpression, classical genetics, rapid and marked increase in cell volume at budding PMID:24374311
- RPS0B (40S ribosomal protein uS2 RPS0B): null, homozygous diploid, critical cell size of 70.06 fl compared to 61.53 fl in wild type cells; however birth size is reduce PMID:22438835
- PWP2 (snoRNA-binding rRNA-processing protein PWP2): repressible, classical genetics PMID:17192414
- WHI5 (transcriptional repressor WHI5): overexpression, classical genetics, increase in the critical cell size required for budding compared to wt using centrifugal elutriation PMID:15210110
- CLN3 (cyclin CLN3): null, classical genetics PMID:2907481; null, classical genetics PMID:3062366; null, homozygous diploid, critical cell size increased by 20-60 fL PMID:12477387; 1 more
- RIE1 (Rie1p): overexpression, classical genetics, cell volume at budding is increased by nearly 50% PMID:33480968
- MSA1 (Msa1p): repressible, classical genetics PMID:18160399
- MET32 (Met32p): null, homozygous diploid, critical cell size increased by 20-60 fL PMID:12477387
- ECM9 (Ecm9p): null, homozygous diploid, critical cell size of mothers and virgin daughters is increased; birth size of virgin daughters is a PMID:23234503
- RPT2 (proteasome regulatory particle base subunit RPT2): null, homozygous diploid, critical cell size increased by 20-60 fL PMID:12477387
- TDH3 (glyceraldehyde-3-phosphate dehydrogenase (phosphorylating) TDH3): null, classical genetics, synchronized by elutriation, critical cell size at which 50% of the cells are budded is increased, consistent with delayed START PMID:37792491
- ADE17 (bifunctional phosphoribosylaminoimidazolecarboxamide formyltransferase/IMP cyclohydrolase ADE17): null, homozygous diploid, null mutant grows larger before initiating a bud in synchronous, elutriated culture, indicative of a PMID:36627750

Further genes annotated to more specific terms (1):
FAR1

Child terms with annotated genes: critical cell size at START (G1 cell-size checkpoint): increased (ethanol) (1)
